microRNA set: RPS29
Species: Homo sapiens
Database: miEAA, miRTarBase mature

microRNAs (4):
- hsa-miR-652-3p
- hsa-miR-10a-5p
- hsa-miR-484
- hsa-miR-96-5p
